# nodal binding

Organism: Sus scrofa
Source: Gene Ontology annotations
Aspect: molecular function
Evidence codes: IBA biological aspect of ancestor; IEA electronic annotation

Binding to a nodal protein, a member of the transforming growth factor-beta superfamily.

Genes annotated directly (3):
- CFC1 (cryptic, EGF-CFC family member 1): enables, IBA
- I3LUB6: enables, IBA; IEA
- ACVR1C (activin A receptor type 1C): enables, IEA

Identifier: GO:0038100
Parent terms: is a protein binding
